Organism: Mus musculus
Source: MSigDB 2026.2.Mm, GO biological process

Members (44):
- Abhd10 (abhydrolase domain containing 10)
- Abhd17a (abhydrolase domain containing 17A)
- Abhd17b (abhydrolase domain containing 17B)
- Abhd17c (abhydrolase domain containing 17C)
- Bex4 (brain expressed X-linked 4)
- Bex6 (brain expressed family member 6)
- Brms1 (breast cancer metastasis-suppressor 1)
- Ccar2 (cell cycle activator and apoptosis regulator 2)
- Dr1 (down-regulator of transcription 1)
- Ep300 (E1A binding protein p300)
- Flna (filamin, alpha)
- Fry (FRY microtubule binding protein)
- Hdac2 (histone deacetylase 2)
- Hdac3 (histone deacetylase 3)
- Hdac6 (histone deacetylase 6)
- Hdac7 (histone deacetylase 7)
- Kat14 (lysine acetyltransferase 14)
- Kat2a (K(lysine) acetyltransferase 2A)
- Kat2b (K(lysine) acetyltransferase 2B)
- Lypla1 (lysophospholipase 1)
- Lyplal1 (lysophospholipase-like 1)
- Mapt (microtubule-associated protein tau)
- Mbip (MAP3K12 binding inhibitory protein 1)
- Ncor2 (nuclear receptor co-repressor 2)
- Ndn (necdin, MAGE family member)
- Ndst1 (N-deacetylase/N-sulfotransferase (heparan glucosaminyl) 1)
- Nek3 (NIMA (never in mitosis gene a)-related expressed kinase 3)
- Nnmt (nicotinamide N-methyltransferase)
- Notum (notum palmitoleoyl-protein carboxylesterase)
- Ppt1 (palmitoyl-protein thioesterase 1)
- Sgf29 (SAGA complex associated factor 29)
- Sirt1 (sirtuin 1)
- Sirt2 (sirtuin 2)
- Sirt3 (sirtuin 3)
- Sirt4 (sirtuin 4)
- Sirt5 (sirtuin 5)
- Sirt6 (sirtuin 6)
- Sirt7 (sirtuin 7)
- Tada2a (transcriptional adaptor 2A)
- Tada3 (transcriptional adaptor 3)
- Tppp (tubulin polymerization promoting protein)
- Wdr5 (WD repeat domain 5)
- Yeats2 (YEATS domain containing 2)
- Zzz3 (zinc finger, ZZ domain containing 3)

Set: GOBP_MACROMOLECULE_DEACYLATION
macromolecule deacylation
Exact source: GO:0098732
